GO term: response to amino acid starvation
Species: Bos taurus
Database: Gene Ontology annotations
Description: Any process that results in a change in state or activity of a cell or an organism (in terms of movement, secretion, enzyme production, gene expression, etc.) as a result of deprivation of amino acids.
Identifier: GO:1990928
Parent terms: is a response to starvation
Child terms with annotated genes: cellular response to amino acid starvation (37)
Aspect: biological process
Evidence codes: IEA electronic annotation

Genes annotated directly (2):
- EIF2AK4 (eukaryotic translation initiation factor 2 alpha kinase 4): involved in, IEA
- LARP1 (La ribonucleoprotein 1, translational regulator): involved in, IEA

Further genes annotated to more specific terms (36):
SESN3 WDR59 RRAGD TFEB ATF2 EIF2S1 SESN2 MTOR LARS1 LOC507930 SAR1A MAPK3 NPRL3 MIOS WDR24 ATF4 EIF2AK2 PRKD1 NPRL2 SAMTOR DEPDC5 KICS2 RRAGA CASTOR1 SAR1B
RNF152 RRAGB ITFG2 SEH1L RRAGC FLCN IMPACT RNF167 KPTN CDKN1A EIF2AK3
